Disease: orofaciodigital syndrome XX
Species: Drosophila melanogaster
Database: Alliance of Genome Resources disease annotations
Description: An orofaciodigital syndrome that is characterized by bilateral oral clefting, polydactyly/syndactyly, cerebral malformations, cardiac defects, anorectal anomalies, and shortening of the long bones that has material basis in homozygous or compound heterozygous mutation in the RAB34 gene on chromosome 17q11.
Identifier: DOID:0060962
Synonyms: OFD20; OROFACIODIGITAL SYNDROME 20
Parent terms: is a autosomal recessive disease; is a orofaciodigital syndrome
Evidence codes: IEA electronic annotation

Associated genes (1):
- RabX5 (RabX5): implicated via orthology, IEA based on RAB34 (Hsa)
